Organism: Xenopus laevis
Source: Alliance of Genome Resources disease annotations
Evidence codes: IEA electronic annotation

Associated genes (2):
- rad21.L (RAD21 cohesin complex component L homeolog): implicated via orthology, IEA based on RAD21 (Hsa)
- rad21.S (RAD21 cohesin complex component S homeolog): implicated via orthology, IEA based on RAD21 (Hsa)

Disease: Cornelia de Lange syndrome 4
A Cornelia de Lange syndrome that has material basis in heterozygous mutation in the RAD21 gene, which encodes a component of the cohesin complex, on chromosome 8q24.
Identifier: DOID:0080508
Synonyms: CDLS4; Cornelia de Lange syndrome 4 with or without midline brain defects
Parent terms: is a autosomal dominant disease; is a Cornelia de Lange syndrome
